Relations of Homo sapiens SERPINI2 in curated interaction databases, through Pathway Commons

SERPINI2 interacts with BAG6 (IntAct/BioGRID) [PMID 21516116, 31515488]; CLK1 (BioGRID) [PMID 26167880]; H2BC9 (IntAct/BioGRID) [PMID 30021884]; HPCAL1 (IntAct/BioGRID) [PMID 32296183]; LEPR (BioGRID) [PMID 33961781]; NUP58 (IntAct/BioGRID) [PMID 30021884]; PDIA5 (BioGRID) [PMID 33961781]; PRKCE (IntAct/BioGRID) [PMID 31980649]; SGTA (IntAct/BioGRID) [PMID 32296183]; SGTB (IntAct/BioGRID) [PMID 21516116, 32296183]; SNIP1 (BioGRID) [PMID 33961781]; UBQLN1 (IntAct/BioGRID/HPRD) [PMID 16189514, 16713569, 21516116, 25416956, 31515488, 32296183]; UBQLN2 (IntAct/BioGRID) [PMID 32296183]; UBQLN4 (IntAct/BioGRID/HPRD) [PMID 16713569].